Transcription factor: ARNT2 (aryl hydrocarbon receptor nuclear translocator 2)
Species: Homo sapiens
Database: ChEA3 tissue library, muscle
Content: genes co-expressed with the factor in samples of this tissue

Co-expressed genes (300):
CH507-42P11.2, TAS1R1, RASSF4, F13A1, HES6, VDR, CCNY, AZIN2, FOLR1, BCAS1, TAMALIN, MMP11, VASH2, PACSIN1, PLEKHG5, MYMK, GRAMD2B, MRAS, CLIC4, PKP1, SPATS2L, TUBA1A, RAB15, CASS4, DCLK1,
TTC24, SHF, KRT80, ABLIM3, ITGA6, MAP1A, MAP3K7CL, SERINC2, GPR153, HEYL, CEACAM16, PIPOX, CHRD, IFFO1, JAM2, PEA15, PNPLA3, FMNL1, ZNF668, LFNG, FADS3, KCNA10, C1QL4, PRUNE2, TUBB6,
INPPL1, ADGRA1, CCDC54, GDPD5, RSPH1, AQP3, EXOG, AIF1L, ST8SIA2, IL6RP1, FCHSD2, IGSF23, CSGALNACT2, TNFRSF25, CSDC2, ADAMTS7P3, NDST1, ASH2LP1, KIF5B, MTSS2, ENO1P2, WWTR1, THSD1, CTD-2195M15.1, ADGRG5,
C6orf15, CORO7, CDC42EP1, C1orf216, CH507-9B2.2, S100A4, PALLD, RTN4, CYRIA, NTM, RP11-386I14.3, NES, MAMDC2, HHAT, CDK2AP1, PRR5, ADORA1, CDK5R1, ELAVL2, STYK1, KLF5, BCL2L11, ZBTB7C, NCAM1, SLC44A3,
MYOG, AC010878.3, DMBT1, HTR3E, SETD7, SEPTIN11, RNF11, MYBPH, PURB, USP17L1, KCNH1, SH2D7, ADAMTS14, RP1-186E20.1, CHD3, ITGA4, VAMP1, PGBD5, RGMB, GPC2, TMEM72, SEMA4C, SPRR2G, TTC9, LANCL2,
MEGF10, IGKV1D-22, CLSTN2, RAPGEF1, CERKL, CDK18, DLL1, AIRE, LCE3A, GNAZ, SERPINA11, ITGA7, VAMP5, RP11-1166P10.1, RAD23B, PSD2, STK38, MOB1B, FDPS, EGLN3, JPT1, SFXN3, PARVA, CD82, IGFBPL1,
CHRM4, DOK3, MICAL1, FAM90A11, RUNX1, CDH13, CYTH3, FLVCR2, PLEKHG7, COL10A1, LMO7, TMEM169, RASGRF1, EIF2AP4, SYTL2, PLXNA1, PPIAL4C, RAPSN, CHST15, VSIR, AHRR, UTS2R, CHRNA1, RHOA, NDUFAF4P3,
SCN8A, ADAMTS7, FTSJ1, SNAPC5P1, LZTS1, RNF182, IGLVI-63, CH507-254M2.5, TRMT112P5, MAL, PPM1E, RBP1, HSPA12A, IGKV2D-23, IGKV2-23, CXXC5, MFSD2A, IGKV2D-24, BACE2, ARL4D, CHIT1, PHLDA3, S100A16, LCNL1, TSPAN33,
MPRIP, SNX18, ARHGEF2, MAP3K7, PLIN3, TRAV30, SPARC, CTDSPL, ACVR1, DTX4, OLFML2A, VGLL3, ATAT1, PRMT2, SRP68P3, ECM1, VPS37B, GAL3ST4, C14orf132, SYT6, KRT3, SYT8, RP11-241I20.4, MFAP5, GOLGA8B,
KPRP, XG, ITGA11, BOK, VAX2, LDLRAD3, CYB5B, PNMA1, SSH1, PHETA2, DDX5, AC006130.4, PPME1, RP11-468E2.1, CASP3, NCKAP5L, L1CAM, MYO1C, TUFT1, WDR5, GNAT1, TBATA, SULF1, NCBP2, ATP10A,
RASA1, PXN, SERPINB12, SHISA2, FN1, FBLN7, SMAD3, TBC1D2B, CABP7, CEP170B, AC108463.2, USP32P3, LIMS1, ATOSB, INPP5K, RP11-488L18.6, FLG, SEPTIN9, UBE2Q2, AP000349.1, AP000349.2, GCNT1P5, VSTM4, ARF6, TCTA,
TRAF4, PORCN, EXOC3L4, IDS, CLLU1-AS1, THY1, CTNNA1, S100A5, ADGRE5, MRC2, TRAM1L1, CDH15, RARRES2, RP11-443P15.2, KREMEN2, CHRNG, CH507-9B2.1, GJD4, RIC8A, MAMLD1, SCAMP2, RNF121, LIMK2, TGOLN2, SHD
